Gene list: MP:0004998 decreased CNS synapse formation
Species: Mus musculus
Database: Enrichr library MGI Mammalian Phenotype 2017
Set type: genes associated with a phenotype

Genes (12):
Klk8, Stau1, Cc2d1a, Nptn, Actl6b, Chrna7, Ip6k3, Pura, Lrrtm4, Mecp2, Cacng2, Cav1
